Organism: Bos taurus
Source: Gene Ontology annotations
Aspect: molecular function
Evidence codes: IEA electronic annotation

Genes annotated directly (1):
- PADI4: enables, IEA

GO term: histone H3R2 arginine deiminase activity
Catalysis of the reaction: H2O + histone H3 L-arginyl (position 2)= histone H3 L-citrullyl (position 2) + NH4+, resulting in histone H3 citrullination at position 2.
Identifier: GO:0140795
Synonyms: H3-R2 citrullination; histone H3-R2 arginine deiminase activity; histone-arginine deiminase activity (H3-R2 specific)
Parent terms: is a histone H3 arginine deiminase activity
